GLG1
Homo sapiens, miEAA, miRTarBase mature

microRNAs (87):
hsa-miR-1207-5p hsa-miR-1285-3p hsa-miR-143-5p hsa-miR-155-5p hsa-miR-1827 hsa-miR-1909-3p hsa-miR-194-3p hsa-miR-21-5p hsa-miR-218-5p hsa-miR-2682-3p hsa-miR-26a-5p hsa-miR-30a-3p hsa-miR-30d-3p hsa-miR-30e-3p hsa-miR-3160-3p hsa-miR-3187-5p hsa-miR-3189-5p hsa-miR-3202 hsa-miR-335-5p hsa-miR-3612 hsa-miR-3677-5p hsa-miR-3689d hsa-miR-377-5p hsa-miR-3944-5p hsa-miR-4252
hsa-miR-4270 hsa-miR-4276 hsa-miR-4300 hsa-miR-4441 hsa-miR-4493 hsa-miR-4537 hsa-miR-4679 hsa-miR-4691-3p hsa-miR-4695-3p hsa-miR-4695-5p hsa-miR-4747-5p hsa-miR-4757-5p hsa-miR-4758-3p hsa-miR-4763-3p hsa-miR-4793-3p hsa-miR-508-5p hsa-miR-5093 hsa-miR-5186 hsa-miR-5189-5p hsa-miR-5196-5p hsa-miR-5584-5p hsa-miR-5591-5p hsa-miR-5693 hsa-miR-5699-5p hsa-miR-6086
hsa-miR-612 hsa-miR-6132 hsa-miR-6134 hsa-miR-627-3p hsa-miR-6499-3p hsa-miR-650 hsa-miR-6511b-5p hsa-miR-6512-3p hsa-miR-6720-5p hsa-miR-6722-3p hsa-miR-6726-5p hsa-miR-6744-3p hsa-miR-6754-5p hsa-miR-6781-3p hsa-miR-6808-5p hsa-miR-6811-5p hsa-miR-6825-5p hsa-miR-6836-5p hsa-miR-6840-3p hsa-miR-6849-3p hsa-miR-6851-5p hsa-miR-6860 hsa-miR-6878-3p hsa-miR-6880-5p hsa-miR-6893-5p
hsa-miR-7106-5p hsa-miR-7156-3p hsa-miR-7515 hsa-miR-766-3p hsa-miR-766-5p hsa-miR-7703 hsa-miR-7847-3p hsa-miR-891a-5p hsa-miR-920 hsa-miR-939-3p hsa-miR-940 hsa-miR-9500
